DNA glycosylases
Homo sapiens, HGNC gene groups

DNA glycosylases are a family of enzymes involved in base excision repair, classified under EC number EC 3.2.2. Base excision repair is the mechanism by which damaged bases in DNA are removed and replaced. DNA glycosylases catalyze the first step of this process. They remove the damaged nitrogenous base while leaving the sugar-phosphate backbone intact, creating an apurinic/apyrimidinic site, commonly referred to as an AP site. This is accomplished by flipping the damaged base out of the double helix followed by cleavage of the N- glycosidic bond.   Glycosylases were first discovered in bacteria, and have since been found in all kingdoms of life. In addition to their role in base excision repair DNA glycosylase enzymes have been implicated in the repression of gene silencing in A. thaliana, N. tabacum and other plants by active demethylation. 5-methylcytosine residues are excised and replaced with unmethylated cytosines allowing access to the chromatin structure of the enzymes and proteins necessary for transcription and subsequent translation. References: PMID:22048164.

Identifier: HGNC group 1024

Members (11):
NEIL2, OGG1, TDG, NEIL1, MBD4, MPG, SMUG1, NTHL1, NEIL3, MUTYH, UNG
